Organism: Mus musculus
Source: TFLink, small- and large-scale evidence (part 3 of 4)

Targets, continued:
Mpv17, Mpv17l, Mpv17l2, Mpz, Mpzl1, Mpzl2, Mras, Mrc2, Mre11a, Mreg, Mrfap1, Mrgbp, Mrgprg, Mri1, Mrm1, Mrm2, Mrm3, Mrnip, Mroh1, Mroh6, Mroh8, Mrpl1, Mrpl10, Mrpl11, Mrpl12,
Mrpl13, Mrpl14, Mrpl15, Mrpl16, Mrpl17, Mrpl18, Mrpl19, Mrpl2, Mrpl20, Mrpl21, Mrpl22, Mrpl23, Mrpl24, Mrpl27, Mrpl28, Mrpl3, Mrpl30, Mrpl32, Mrpl33, Mrpl34, Mrpl36, Mrpl37, Mrpl38, Mrpl39, Mrpl4,
Mrpl40, Mrpl41, Mrpl42, Mrpl43, Mrpl44, Mrpl45, Mrpl46, Mrpl48, Mrpl49, Mrpl51, Mrpl52, Mrpl53, Mrpl54, Mrpl55, Mrpl57, Mrpl58, Mrpl9, Mrps10, Mrps11, Mrps12, Mrps15, Mrps16, Mrps17, Mrps18a, Mrps18b,
Mrps18c, Mrps2, Mrps21, Mrps22, Mrps23, Mrps25, Mrps26, Mrps27, Mrps30, Mrps31, Mrps33, Mrps34, Mrps35, Mrps5, Mrps7, Mrps9, Mrrf, Mrs2, Mrtfa, Mrtfb, Mrto4, Ms4a13, Msantd2, Msantd3, Msc,
Msh2, Msh3, Msh4, Msh5, Msh6, Msi1, Msi2, Msl1, Msl2, Msl3, Msl3l2, Msmo1, Msrb1, Msrb2, Msrb3, Mst1, Mst1r, Msto1, Msx1, Msx3, Mt1, Mt2, Mt3, Mta2, Mta3,
Mtap, Mtarc2, Mtbp, Mtch1, Mtch2, Mtcl1, Mtco1, Mtco2, Mtdh, Mterf2, Mterf3, Mterf4, Mtf1, Mtf2, Mtfmt, Mtfp1, Mtfr1, Mtfr1l, Mtfr2, Mtg1, Mtg2, Mthfd1, Mthfd1l, Mthfd2, Mthfd2l,
Mthfr, Mthfsd, Mtif2, Mtif3, Mtln, Mtmr1, Mtmr10, Mtmr12, Mtmr14, Mtmr2, Mtmr4, Mtmr6, Mtmr7, Mtmr9, Mtnap1, Mtnd1, Mtnd5, Mtnr1a, Mto1, Mtor, Mtpap, Mtpn, Mtr, Mtres1, Mtrex,
Mtrf1l, Mtrr, Mtss1, Mtss2, Mttp, Mturn, Mtus1, Mtus2, Mtx1, Mtx2, Mtx3, Muc1, Mul1, Mus81, Mutyh, Mvb12a, Mvb12b, Mvd, Mvk, Mvp, Mxd1, Mxd3, Mxd4, Mxi1, Mxra7,
Mxra8, Myadm, Myadml2, Myb, Mybbp1a, Mybl2, Myc, Mycbp, Mycbp2, Mycbpap, Mycl, Mycn, Myct1, Myd88, Mydgf, Myg1, Myh10, Myh14, Myh9, Myl12a, Myl12b, Myl4, Myl6, Myl6b, Mylip,
Mylk, Mylk3, Mymx, Mynn, Myo10, Myo18a, Myo19, Myo1b, Myo1c, Myo1e, Myo1g, Myo1h, Myo5a, Myo5b, Myo6, Myo9a, Myo9b, Myof, Myorg, Mypop, Myrf, Mysm1, Mzb1, Mzf1, Mzt1,
Mzt2, N4bp1, N4bp2, N4bp2l1, N4bp2l2, N4bp3, Naa10, Naa11, Naa12, Naa15, Naa16, Naa20, Naa25, Naa30, Naa35, Naa38, Naa40, Naa50, Naa60, Naaa, Nab1, Nab2, Nabp1, Nabp2, Nacad,
Nacc1, Nacc2, Nadk, Nadk2, Nadsyn1, Nae1, Naf1, Naga, Nagk, Naglu, Nagpa, Nags, Naif1, Naip2, Naip5, Nampt, Nanog, Nanos1, Nanos2, Nanp, Nans, Nap1l1, Nap1l4, Nap1l5, Napa,
Napb, Napepld, Napg, Naprt, Narf, Nars1, Nars2, Nasp, Nat10, Nat8f1, Nat8f4, Nat8l, Nat9, Natd1, Nav1, Nav2, Naxd, Naxe, Nbas, Nbdy, Nbeal1, Nbn, Nbr1, Ncald, Ncam1,
Ncam2, Ncapd2, Ncapg, Ncapg2, Ncaph, Ncaph2, Ncbp1, Ncbp2, Ncbp2as2, Ncbp3, Ncdn, Nceh1, Ncf2, Nck1, Nck2, Nckap1l, Nckap5l, Nckipsd, Ncln, Ncoa1, Ncoa2, Ncoa4, Ncoa5, Ncoa6, Ncoa7,
Ncor2, Ncs1, Ncstn, Ndc1, Ndc80, Nde1, Ndel1, Ndfip1, Ndfip2, Ndor1, Ndrg1, Ndrg2, Ndrg3, Ndrg4, Ndst2, Ndst3, Ndufa1, Ndufa10, Ndufa11, Ndufa12, Ndufa13, Ndufa2, Ndufa3, Ndufa5, Ndufa6,
Ndufa7, Ndufa9, Ndufab1, Ndufaf1, Ndufaf2, Ndufaf3, Ndufaf4, Ndufaf5, Ndufaf6, Ndufaf7, Ndufaf8, Ndufb10, Ndufb11, Ndufb2, Ndufb3, Ndufb5, Ndufb6, Ndufb7, Ndufb8, Ndufb9, Ndufc1, Ndufc2, Ndufs1, Ndufs2, Ndufs3,
Ndufs4, Ndufs5, Ndufs6, Ndufs7, Ndufs8, Ndufv1, Ndufv2, Ndufv3, Neb, Nebl, Necab1, Necab2, Necab3, Necap1, Necap2, Nectin1, Nectin2, Nectin3, Nedd1, Nedd4, Nedd4l, Nedd8, Nedd9, Nefm, Negr1,
Neil1, Neil2, Neil3, Nek1, Nek11, Nek2, Nek3, Nek4, Nek5, Nek6, Nek7, Nek8, Nek9, Nelfa, Nelfb, Nelfcd, Nelfe, Nell1, Nemf, Nemp1, Nemp2, Nes, Net1, Neu1, Neu3,
Neurl1b, Neurl2, Neurl3, Neurl4, Neurod4, Nexn, Nf1, Nf2, Nfam1, Nfasc, Nfat5, Nfatc2ip, Nfatc3, Nfe2l1, Nfe2l2, Nfia, Nfib, Nfic, Nfil3, Nfix, Nfkb1, Nfkb2, Nfkbia, Nfkbib, Nfkbid,
Nfkbie, Nfkbil1, Nfkbiz, Nfs1, Nfu1, Nfx1, Nfxl1, Nfya, Nfyb, Nfyc, Ngdn, Ngrn, Nhej1, Nherf1, Nhlrc2, Nhlrc3, Nhp2, Nhs, Nhsl1, Niban1, Niban2, Niban3, Nicn1, Nicol1, Nid2,
Nif3l1, Nifk, Ninj1, Ninj2, Ninl, Nip7, Nipa2, Nipal2, Nipal3, Nipbl, Nipsnap1, Nipsnap2, Nipsnap3b, Nisch, Nit1, Nit2, Nkain1, Nkain2, Nkain3, Nkain4, Nkap, Nkapd1, Nkapl, Nkd1, Nkiras1,
Nkiras2, Nkrf, Nktr, Nle1, Nlgn2, Nlk, Nln, Nlrp10, Nlrx1, Nmb, Nmbr, Nmd3, Nme1, Nme2, Nme3, Nme4, Nme5, Nme6, Nme7, Nme9, Nmnat1, Nmnat2, Nmral1, Nmrk1, Nmt2,
Nnmt, Nnt, Noa1, Noazfp, Nob1, Noc2l, Noc3l, Noc4l, Noct, Nod1, Nod2, Nog, Nol10, Nol12, Nol3, Nol4l, Nol6, Nol7, Nol8, Nol9, Nolc1, Nomo1, Nono, Nop10, Nop14,
Nop16, Nop2, Nop53, Nop56, Nop58, Nop9, Nopchap1, Nos1, Nos1ap, Nos2, Nosip, Notch1, Notch3, Notch4, Noto, Notum, Nova1, Nova2, Nox4, Noxo1, Npas1, Npat, Npbwr1, Npc1, Npc2,
Npcd, Npdc1, Npepl1, Npepps, Npffr1, Nphp1, Nphp3, Nphp4, Nphs1, Nploc4, Npm1, Npm3, Npnt, Nppa, Nppb, Npr1, Nprl2, Nprl3, Nptn, Nptx2, Nptxr, Npy1r, Nqo1, Nqo2, Nr1d1,
Nr1d2, Nr1h2, Nr1h3, Nr2c1, Nr2c2, Nr2c2ap, Nr2f1, Nr2f2, Nr2f6, Nr3c2, Nr4a1, Nr4a2, Nr4a3, Nr5a2, Nr6a1, Nradd, Nras, Nrbf2, Nrbp1, Nrdc, Nrep, Nrf1, Nrg4, Nrgn, Nrip1,
Nrip3, Nrm, Nrn1l, Nrp2, Nrros, Nrtn, Nrxn1, Nrxn2, Nsa2, Nsd2, Nsd3, Nsdhl, Nsf, Nsfl1c, Nsg2, Nsl1, Nsmce1, Nsmce2, Nsmce3, Nsmce4a, Nsmf, Nsrp1, Nsun2, Nsun3, Nsun4,
Nsun5, Nsun6, Nsun7, Nt5c, Nt5c2, Nt5c3, Nt5c3b, Nt5dc1, Nt5dc3, Nt5e, Nt5m, Ntan1, Ntaq1, Ntf5, Nthl1, Ntmt1, Ntn1, Ntn3, Ntng2, Ntrk1, Ntrk2, Ntrk3, Nuak1, Nuak2, Nub1,
Nubp1, Nubp2, Nubpl, Nucb1, Nucb2, Nucks1, Nucleolin, Nudc, Nudcd1, Nudcd2, Nudcd3, Nudt1, Nudt13, Nudt16, Nudt16l1, Nudt17, Nudt18, Nudt19, Nudt2, Nudt21, Nudt22, Nudt3, Nudt5, Nudt6, Nudt8,
Nudt9, Nuf2, Nufip1, Nufip2, Nuggc, Numb, Numbl, Nup107, Nup133, Nup153, Nup155, Nup188, Nup205, Nup214, Nup35, Nup37, Nup42, Nup43, Nup50, Nup54, Nup58, Nup62cl, Nup85, Nup88, Nup93,
Nupr1, Nupr2, Nus1, Nusap1, Nutf2, Nvl, Nwd1, Nxf1, Nxn, Nxpe3, Nxph1, Nxph3, Nxt1, Nxt2, Nyap1, Oaf, Oard1, Oas1b, Oas1c, Oas3, Oat, Oaz1, Oaz2, Obi1, Obsl1,
Ocel1, Ociad1, Ociad2, Ocln, Odad1, Odad3, Odad4, Odc1, Odf2, Odf2l, Odr4, Ofd1, Oga, Ogdh, Ogdhl, Ogfod1, Ogfod2, Ogfod3, Ogfr, Ogfrl1, Ogg1, Ogn, Ogt, Oip5, Oit3,
Ola1, Olfm1, Olfm3, Olfml2b, Omg, Onecut2, Onecut3, Opa1, Opa3, Opcml, Oplah, Opn3, Oprd1, Oprm1, Optn, Or52e8b, Or52n4, Or5d14, Or9s13, Orai1, Orai2, Orai3, Orc1, Orc2, Orc3,
Orc4, Orc5, Orc6, Ormdl1, Ormdl2, Ormdl3, Os9, Osbp, Osbp2, Osbpl10, Osbpl11, Osbpl1a, Osbpl2, Osbpl5, Osbpl6, Osbpl7, Osbpl8, Osbpl9, Oscp1, Oser1, Osgep, Osgepl1, Osgin2, Osr2, Ost4,
Ostc, Ostf1, Ostm1, Otos, Otub1, Otub2, Otud1, Otud3, Otud4, Otud5, Otud6b, Otud7b, Otulin, Otulinl, Otx1, Ovca2, Oxa1l, Oxct1, Oxld1, Oxnad1, Oxr1, Oxsm, Oxsr1, P2rx1, P2rx2,
P2rx3, P2rx4, P2rx5, P2ry1, P2ry2, P3h1, P3h4, P4ha1, P4ha2, P4ha3, P4hb, P4htm, Pa2g4, Pabir1, Pabir2, Pabpc1, Pabpc4, Pabpc4l, Pabpn1, Pacc1, Pacrg, Pacrgl, Pacs1, Pacs2, Pacsin1,
Pacsin2, Pacsin3, Padi2, Padi3, Padi4, Paf1, Pafah1b1, Pafah1b2, Pafah1b3, Pafah2, Pag1, Pagr1b, Paics, Paip1, Paip2, Paip2b, Pak1, Pak1ip1, Pak2, Pak4, Pakap, Palb2, Pald1, Palld, Palm3,
Pals1, Pals2, Pam, Pan2, Pan3, Pank1, Pank2, Pank3, Pank4, Panx1, Panx2, Paox, Papola, Papolg, Papss1, Paqr3, Paqr4, Paqr5, Paqr7, Paqr8, Pard3, Pard3b, Pard6a, Pard6g, Parg,
Park7, Parl, Parm1, Parn, Parp10, Parp11, Parp14, Parp2, Parp3, Parp4, Parp6, Parp9, Parpbp, Pars2, Parvb, Parvg, Pask, Pate2, Patj, Patl1, Patz1, Pax5, Pax6, Pax7, Pax9,
Paxbp1, Paxip1, Paxx, Pbdc1, Pbk, Pbld1, Pbld2, Pbrm1, Pbx1, Pbx3, Pbx4, Pbxip1, Pcbd1, Pcbd2, Pcbp1, Pcbp2, Pcbp3, Pcbp4, Pcca, Pcdh1, Pcdhb21, Pcdhga11, Pcdhga9, Pcdhgb5, Pcdhgb7,
Pcdhgc4, Pced1a, Pcf11, Pcgf1, Pcgf2, Pcgf3, Pcgf5, Pcgf6, Pcid2, Pcif1, Pck2, Pclaf, Pclo, Pcm1, Pcmt1, Pcmtd1, Pcmtd2, Pcna, Pcnp, Pcnx1, Pcnx3, Pcnx4, Pcolce, Pcolce2, Pcp4l1,
Pcsk2, Pcsk4, Pcsk5, Pcsk7, Pcsk9, Pctp, Pcx, Pcyox1, Pcyox1l, Pcyt1a, Pcyt2, Pdap1, Pdcd10, Pdcd11, Pdcd2, Pdcd2l, Pdcd4, Pdcd5, Pdcd6, Pdcd6ip, Pdcd7, Pdcl2, Pde10a, Pde11a, Pde12,
Pde1c, Pde4a, Pde4c, Pde4d, Pde4dip, Pde5a, Pde6a, Pde6d, Pde7a, Pde7b, Pde8a, Pde8b, Pde9a, Pdf, Pdgfa, Pdgfb, Pdgfc, Pdgfra, Pdhb, Pdhx, Pdia2, Pdia3, Pdia4, Pdia5, Pdia6,
Pdik1l, Pdk1, Pdk2, Pdk3, Pdk4, Pdlim1, Pdlim2, Pdlim3, Pdlim5, Pdlim7, Pdp1, Pdp2, Pdpk1, Pdpr, Pdrg1, Pds5a, Pds5b, Pdss1, Pdss2, Pdxdc1, Pdxk, Pdxp, Pdzd11, Pdzd2, Pdzd7,
Pdzd8, Pdzd9, Pdzrn3, Peak1, Pear1, Pebp1, Pecr, Peds1, Pef1, Peli1, Peli2, Peli3, Pelp1, Pemt, Pepd, Per1, Per2, Per3, Perp, Pes1, Pet100, Pet117, Pex1, Pex10, Pex11a,
Pex11b, Pex12, Pex13, Pex14, Pex16, Pex19, Pex26, Pex3, Pex5, Pex5l, Pex6, Pex7, Pf4, Pfas, Pfdn2, Pfdn4, Pfdn5, Pfdn6, Pfkfb1, Pfkfb2, Pfkfb3, Pfkfb4, Pfkm, Pfkp, Pfn1,
Pfn2, Pgam5, Pgap1, Pgap2, Pgap3, Pgap4, Pgap6, Pgbd1, Pgbd5, Pgd, Pgghg, Pggt1b, Pgk1, Pgls, Pgm2, Pgm2l1, Pgm3, Pgp, Pgpep1, Pgrmc1, Pgrmc2, Pgs1, Phactr2, Phactr3, Phactr4,
Phax, Phb1, Phb2, Phc2, Phc3, Pheta1, Pheta2, Phf1, Phf10, Phf12, Phf13, Phf14, Phf19, Phf20, Phf20l1, Phf21a, Phf21b, Phf23, Phf24, Phf3, Phf5a, Phf7, Phf8, Phip, Phka2,
Phkb, Phkg2, Phlda1, Phlda3, Phldb1, Phldb2, Phlpp1, Phlpp2, Phospho1, Phospho2, Phpt1, Phrf1, Phtf1, Phtf2, Phyh, Phyhd1, Phyhipl, Phykpl, Pi4k2b, Pi4ka, Pi4kb, Pias1, Pias2, Pias3, Pias4,
Picalm, Pick1, Pid1, Pidd1, Pierce2, Piezo1, Piezo2, Pif1, Piga, Pigb, Pigc, Pigf, Pigg, Pigh, Pigk, Pigl, Pigm, Pign, Pigo, Pigp, Pigq, Pigs, Pigt, Pigu, Pigv,
Pigw, Pigx, Pigyl, Pigz, Pih1d1, Pih1d2, Pik3c2a, Pik3c2b, Pik3c3, Pik3ca, Pik3cb, Pik3cd, Pik3ip1, Pik3r2, Pik3r3, Pik3r4, Pik3r6, Pikfyve, Pim2, Pim3, Pimreg, Pin1, Pin4, Pink1, Pinlyp,
Pinx1, Pip4k2a, Pip4k2b, Pip4k2c, Pip4p1, Pip5k1a, Pip5k1b, Pip5k1c, Pipox, Pir, Pisd, Pithd1, Pitpna, Pitpnb, Pitpnc1, Pitpnm1, Pitpnm2, Pitpnm3, Pitrm1, Pitx1, Pitx2, Pitx3, Piwil4, Pja1, Pja2,
Pjvk, Pkd1, Pkd1l2, Pkd2l2, Pkdcc, Pkia, Pkib, Pkig, Pklr, Pkm, Pkmyt1, Pkn1, Pkn2, Pkn3, Pknox1, Pknox2, Pkp2, Pkp3, Pkp4, Pla2g12a, Pla2g15, Pla2g2c, Pla2g6, Pla2g7, Pla2r1,
Plaa, Plaat3, Plag1, Plagl1, Plagl2, Plat, Plau, Plbd1, Plbd2, Plcb1, Plcb2, Plcb3, Plcb4, Plcd1, Plcd3, Plce1, Plcg1, Plcl1, Plcl2, Plcxd1, Plcxd2, Pld1, Pld2, Pld3, Pld6,
Plec, Plek, Plek2, Plekha1, Plekha2, Plekha3, Plekha4, Plekha5, Plekha6, Plekha7, Plekha8, Plekhb1, Plekhb2, Plekhf1, Plekhf2, Plekhg1, Plekhg2, Plekhg3, Plekhg4, Plekhg5, Plekhh1, Plekhh2, Plekhh3, Plekhj1, Plekhm1,
Plekhm2, Plekhm3, Plekho1, Plekho2, Plgrkt, Plin2, Plin3, Plin5, Plk1, Plk2, Plk3, Plk4, Plk5, Plod1, Plod2, Plod3, Plp2, Plpbp, Plpp1, Plpp2, Plpp4, Plpp5, Plpp6, Plpp7, Plrg1,
Pls1, Pls3, Plscr1, Plscr3, Pltp, Plvap, Plxna1, Plxnb1, Plxnc1, Plxnd1, Pmaip1, Pmel, Pmepa1, Pml, Pmm1, Pmm2, Pmp22, Pmpca, Pmpcb, Pms1, Pms2, Pmvk, Pnck, Pnisr, Pnkd,
Pnkp, Pnldc1, Pnma1, Pnma2, Pnn, Pno1, Pnp, Pnpla1, Pnpla2, Pnpla3, Pnpla6, Pnpla7, Pnpla8, Pnpo, Pnpt1, Pnrc1, Pnrc2, Poc1a, Poc1b, Poc5, Podn, Podxl, Podxl2, Pofut1, Pofut2,
Poglut1, Pogz, Pola1, Pola2, Polb, Pold1, Pold2, Pold3, Pold4, Poldip2, Poldip3, Pole, Pole2, Pole3, Pole4, Polg, Polg2, Polh, Poli, Polk, Poll, Polm, Poln, Polq, Polr1a,
Polr1b, Polr1c, Polr1d, Polr1e, Polr1f, Polr1g, Polr1h, Polr1has, Polr2a, Polr2b, Polr2c, Polr2d, Polr2e, Polr2f, Polr2g, Polr2h, Polr2i, Polr2j, Polr2k, Polr2l, Polr2m, Polr3a, Polr3b, Polr3c, Polr3d,
Polr3e, Polr3f, Polr3g, Polr3gl, Polr3h, Polr3k, Polrmt, Pom121, Pomgnt1, Pomgnt2, Pomk, Pomp, Pomt1, Pomt2, Pon2, Pon3, Pop1, Pop4, Pop5, Pop7, Popdc1, Popdc2, Por, Pot1a, Pot1b,
Pou2af1, Pou2f1, Pou2f2, Pou3f3, Pou4f1, Pou4f2, Pou5f1, Ppa1, Ppa2, Ppan, Ppara, Ppard, Ppargc1b, Ppat, Ppcdc, Ppcs, Ppdpf, Ppfia1, Ppfia3, Ppfibp1, Ppfibp2, Pphln1, Ppia, Ppib, Ppid,
Ppie, Ppif, Ppig, Ppih, Ppil1, Ppil2, Ppil3, Ppil4, Ppil6, Ppip5k1, Ppip5k2, Ppm1a, Ppm1b, Ppm1d, Ppm1e, Ppm1f, Ppm1g, Ppm1h, Ppm1j, Ppm1l, Ppm1m, Ppme1, Ppox, Ppp1ca, Ppp1cb,
Ppp1cc, Ppp1r10, Ppp1r11, Ppp1r12a, Ppp1r12b, Ppp1r12c, Ppp1r13b, Ppp1r13l, Ppp1r14a, Ppp1r14b, Ppp1r15a, Ppp1r15b, Ppp1r16a, Ppp1r16b, Ppp1r18, Ppp1r1a, Ppp1r2, Ppp1r21, Ppp1r26, Ppp1r35, Ppp1r36dn, Ppp1r37, Ppp1r3c, Ppp1r3e, Ppp1r3f,
Ppp1r42, Ppp1r7, Ppp1r8, Ppp1r9a, Ppp1r9b, Ppp2cb, Ppp2r1a, Ppp2r2b, Ppp2r2c, Ppp2r2d, Ppp2r3a, Ppp2r3c, Ppp2r3d, Ppp2r5a, Ppp2r5b, Ppp2r5c, Ppp2r5d, Ppp2r5e, Ppp3ca, Ppp3cb, Ppp3cc, Ppp3r1, Ppp4c, Ppp4r1, Ppp4r2,
Ppp4r3a, Ppp4r3b, Ppp5c, Ppp6c, Ppp6r1, Pprc1, Ppt1, Ppt2, Pptc7, Ppwd1, Pqbp1, Pradc1, Praf2, Prag1, Prc1, Prcc, Prcp, Prdm10, Prdm11, Prdm14, Prdm15, Prdm4, Prdm5, Prdm6, Prdm9,
Prdx1, Prdx2, Prdx3, Prdx5, Prdx6, Preb, Prelid1, Prelid2, Prelid3a, Prelid3b, Prep, Prepl, Prex1, Prex2, Prickle1, Prickle2, Prickle3, Prickle4, Prim1, Prim2, Primpol, Prkaa2, Prkab2, Prkaca, Prkacb,
Prkag1, Prkag2, Prkar1a, Prkar1b, Prkar2a, Prkar2b, Prkca, Prkcb, Prkcd, Prkce, Prkcg, Prkch, Prkci, Prkcq, Prkcsh, Prkcz, Prkd3, Prkdc, Prkn, Prkra, Prkrip1, Prkx, Prm2, Prmt2, Prmt3,
Prmt5, Prmt6, Prmt7, Prmt9, Prn, Prnp, Prob1, Prodh, Prorp, Prorsd1, Pros1, Proser1, Proser2, Proser3, Prox1, Prpf18, Prpf19, Prpf3, Prpf31, Prpf38a, Prpf38b, Prpf39, Prpf4, Prpf40a, Prpf40b,
Prpf4b, Prpf6, Prpf8, Prpsap1, Prpsap2, Prr11, Prr12, Prr13, Prr14, Prr14l, Prr23a3, Prr3, Prr36, Prr5, Prrc1, Prrc2c, Prrg1, Prrg2, Prrg4, Prrt3, Prrt4, Prrx2, Prss16, Prss32, Prss36,
Prss38, Prss48, Prune1, Prune2, Prx, Prxl2a, Prxl2b, Psap, Psat1, Psd, Psd3, Psd4, Psen1, Psen2, Psenen, Psip1, Pskh1, Psma1, Psma2, Psma3, Psma4, Psma5, Psma6, Psma7, Psma8,
Psmb1, Psmb10, Psmb2, Psmb3, Psmb4, Psmb5, Psmb6, Psmb7, Psmb8, Psmb9, Psmc1, Psmc2, Psmc3, Psmc3ip, Psmc4, Psmc5, Psmc6, Psmd1, Psmd10, Psmd11, Psmd12, Psmd13, Psmd14, Psmd2, Psmd3,
Psmd4, Psmd5, Psmd6, Psmd7, Psmd8, Psmd9, Psme2, Psme3, Psme3ip1, Psme4, Psmf1, Psmg1, Psmg2, Psmg3, Psors1c2, Pspc1, Psph, Psrc1, Pstk, Pstpip2, Ptbp1, Ptbp3, Ptcd1, Ptcd2, Ptcd3,
Ptch1, Ptch2, Ptdss2, Pten, Pter, Ptges, Ptges2, Ptges3, Ptges3l, Ptgfrn, Ptgir, Ptgr2, Ptgr3, Ptgs2, Pthlh, Ptk2, Ptk2b, Ptk6, Ptk7, Ptma, Ptms, Ptov1, Ptp4a1, Ptp4a2, Ptp4a3,
Ptpa, Ptpdc1, Ptpn1, Ptpn11, Ptpn12, Ptpn13, Ptpn14, Ptpn18, Ptpn2, Ptpn21, Ptpn22, Ptpn23, Ptpn3, Ptpn4, Ptpn5, Ptpn6, Ptpn7, Ptpn9, Ptpra, Ptprc, Ptprd, Ptprj, Ptprk, Ptprm, Ptprn2,
Ptprs, Ptprt, Ptpru, Ptprz1, Ptrh1, Ptrh2, Ptrhd1, Pts, Pttg1, Pttg1ip, Pum2, Pum3, Pura, Purb, Purg, Pus1, Pus10, Pus3, Pus7, Pus7l, Pusl1, Pvr, Pwp2, Pwwp2a, Pwwp3a,
Pxdc1, Pxdn, Pxk, Pxmp2, Pxmp4, Pxn, Pycard, Pycr1, Pycr2, Pycr3, Pygl, Pygo1, Pygo2, Pym1, Pyroxd1, Pyroxd2, Pyurf, Qars1, Qdpr, Qki, Qng1, Qpctl, Qprt, Qrfprl, Qrich1,
Qrsl1, Qser1, Qsox1, Qtgal, Qtman, Qtrt1, Qtrt2, R3hcc1, R3hcc1l, R3hdm1, R3hdm4, Rab10, Rab11a, Rab11b, Rab11fip1, Rab11fip2, Rab11fip3, Rab11fip4, Rab11fip5, Rab12, Rab13, Rab14, Rab15, Rab18, Rab1a,
Rab1b, Rab20, Rab21, Rab22a, Rab23, Rab24, Rab26, Rab27a, Rab28, Rab29, Rab2a, Rab2b, Rab30, Rab32, Rab33b, Rab34, Rab35, Rab36, Rab37, Rab38, Rab39a, Rab3a, Rab3b, Rab3c, Rab3d,
Rab3gap1, Rab3gap2, Rab3il1, Rab3ip, Rab40b, Rab40c, Rab42, Rab43, Rab4a, Rab4b, Rab5a, Rab5b, Rab5c, Rab5if, Rab6a, Rab6b, Rab7, Rab8a, Rab8b, Rab9, Rabac1, Rabep1, Rabep2, Rabepk, Rabgap1,
Rabgap1l, Rabgef1, Rabggta, Rabggtb, Rabif, Rabl2, Rabl3, Rabl6, Rac1, Rac2, Rac3, Racgap1, Rack1, Rad1, Rad17, Rad18, Rad21, Rad23a, Rad23b, Rad50, Rad51, Rad51ap1, Rad51b, Rad51c, Rad51d,
Rad52, Rad54b, Rad54l, Rad54l2, Rad9a, Rad9b, Radil, Radx, Rae1, Raet1e, Raf1, Rai1, Rai14, Rala, Ralb, Ralbp1, Ralgapa1, Ralgapa2, Ralgapb, Ralgds, Ralgps1, Ralgps2, Raly, Ramac, Ramacl,
Ramp1, Ramp2, Ran, Ranbp1, Ranbp10, Ranbp17, Ranbp2, Ranbp3, Ranbp6, Ranbp9, Rangap1, Rangrf, Rap1a, Rap1b, Rap1gds1, Rap2a, Rap2c, Rapgef1, Rapgef2, Rapgef3, Rapgef6, Rapgefl1, Rapsn, Rara, Rarb,
Rarg, Rars1, Rars2, Rasa1, Rasa2, Rasa3, Rasa4, Rasal1, Rasal2, Rasal3, Rasd1, Rasgef1a, Rasgef1b, Rasgef1c, Rasgrf2, Rasgrp2, Rasgrp3, Rasgrp4, Rasl10b, Rasl11a, Rasl11b, Rasl12, Rasl2-9, Rassf1, Rassf2,
Rassf3, Rassf5, Rassf7, Rassf8, Rb1, Rb1cc1, Rbak, Rbbp4, Rbbp5, Rbbp6, Rbbp7, Rbbp8, Rbbp9, Rbck1, Rbfa, Rbfox2, Rbis, Rbks, Rbl1, Rbl2, Rbm10, Rbm12b1, Rbm14, Rbm15, Rbm15b,
Rbm17, Rbm18, Rbm19, Rbm22, Rbm25, Rbm26, Rbm27, Rbm3, Rbm33, Rbm34, Rbm38, Rbm39, Rbm4, Rbm41, Rbm42, Rbm43, Rbm45, Rbm47, Rbm48, Rbm4b, Rbm5, Rbm6, Rbm7, Rbm8a, Rbms1,
Rbms2, Rbmx, Rbmx2, Rbmxl1, Rbmxl2, Rbp2, Rbpj, Rbpms, Rbpms2, Rbsn, Rbx1, Rc3h1, Rc3h2, Rcan1, Rcan3, Rcbtb1, Rcbtb2, Rcc1, Rcc1l, Rcc2, Rccd1, Rce1, Rchy1, Rcl1, Rcn1,
Rcn3, Rcor1, Rcor2, Rcor3, Rcsd1, Rdh10, Rdh11, Rdh12, Rdh13, Rdh14, Rdh5, Rdm1, Rdx, Rec114, Reck, Recql, Recql4, Recql5, Reep2, Reep3, Reep5, Reep6, Rela, Relb, Relch,
Rell1, Rell2, Relt, Rem2, Renbp, Repin1, Reps1, Reps2, Rer1, Rere, Rerg, Resf1, Rest, Retreg2, Retreg3, Retsat, Rev1, Rev3l, Rex1bd, Rexo1, Rexo2, Rexo4, Rexo5, Rfc1, Rfc2,
Rfc3, Rfc4, Rfc5, Rfesd, Rffl, Rfk, Rflna, Rflnb, Rfng, Rftn1, Rfwd3, Rfx1, Rfx2, Rfx3, Rfx5, Rfx7, Rfx8, Rfxank, Rfxap, Rgcc, Rgl1, Rgl2, Rgma, Rgp1, Rgs12,
Rgs14, Rgs18, Rgs19, Rgs2, Rgs22, Rgs3, Rgs7, Rgs8, Rgs9bp, Rhag, Rhbdd2, Rhbdd3, Rhbdf1, Rhbdf2, Rhd, Rheb, Rhebl1, Rhno1, Rhoa, Rhob, Rhobtb1, Rhobtb2, Rhobtb3, Rhoc, Rhod,
Rhof, Rhog, Rhoh, Rhoq, Rhot1, Rhot2, Rhov, Rhpn1, Rhpn2, Ribc1, Ribc2, Ric1, Ric3, Ric8a, Ric8b, Rictor, Rida, Rif1, Rigi, Rilp, Rilpl2, Rimkla, Rimklb, Rims2, Rims3,
Rims4, Rin3, Ring1, Rinl, Rint1, Riok1, Riok2, Riok3, Riox1, Riox2, Ripk1, Ripk2, Ripor1, Ripor2, Ripply1, Ripply3, Rit1, Rita1, Rlbp1, Rlf, Rlim, Rln1, Rln3, Rmc1, Rmdn1,
Rmdn2, Rmdn3, Rmi1, Rmi2, Rmnd1, Rmnd5a, Rmnd5b, Rmp64, Rnase4, Rnase6, Rnaseh1, Rnaseh2a, Rnaseh2b, Rnaseh2c, Rnasek, Rnasel, Rnd1, Rnd2, Rnf10, Rnf103, Rnf11, Rnf111, Rnf113a1, Rnf114, Rnf115,
Rnf121, Rnf123, Rnf125, Rnf126, Rnf128, Rnf13, Rnf130, Rnf135, Rnf138, Rnf139, Rnf14, Rnf141, Rnf144b, Rnf145, Rnf146, Rnf149, Rnf150, Rnf157, Rnf166, Rnf167, Rnf168, Rnf169, Rnf17, Rnf170, Rnf181,
Rnf182, Rnf185, Rnf187, Rnf19a, Rnf19b, Rnf20, Rnf207, Rnf208, Rnf212, Rnf213, Rnf214, Rnf215, Rnf216, Rnf220, Rnf24, Rnf25, Rnf26, Rnf31, Rnf32, Rnf34, Rnf38, Rnf4, Rnf40, Rnf41, Rnf43,
Rnf44, Rnf5, Rnf6, Rnf7, Rnf8, Rnft1, Rnft2, Rngtt, Rnmt, Rnpc3, Rnpep, Rnpepl1, Rnps1, Ro60, Robo1, Rock1, Rock2, Rogdi, Rom1, Romo1, Ror1, Ror2, Rora, Rorc, Rp9,
Rpa1, Rpa3, Rpain, Rpap1, Rpap2, Rpap3, Rpe, Rpf1, Rpf2, Rpgr, Rpgrip1l, Rph3a, Rph3al, Rpia, Rpl10, Rpl10a, Rpl11, Rpl12, Rpl13, Rpl13a, Rpl14, Rpl15, Rpl17, Rpl18, Rpl18a,
Rpl19, Rpl21, Rpl22, Rpl22l1, Rpl23, Rpl23a, Rpl24, Rpl26, Rpl27, Rpl27a, Rpl28, Rpl29, Rpl3, Rpl30, Rpl31, Rpl32, Rpl34, Rpl35, Rpl35a, Rpl36, Rpl36a, Rpl37, Rpl38, Rpl4, Rpl41,
Rpl5, Rpl6, Rpl7, Rpl7a, Rpl7l1, Rpl9, Rplp0, Rplp1, Rplp2, Rpn1, Rpn2, Rpp14, Rpp21, Rpp25, Rpp25l, Rpp30, Rpp38, Rprd1b, Rprd2, Rprm, Rps10, Rps11, Rps12, Rps13, Rps14,
Rps15, Rps15a, Rps16, Rps17, Rps18, Rps19, Rps19bp1, Rps2, Rps20, Rps21, Rps23, Rps23rg1, Rps25, Rps26, Rps27, Rps27a, Rps27l, Rps28, Rps29, Rps3, Rps5, Rps6, Rps6ka1, Rps6ka2, Rps6ka3,
Rps6ka5, Rps6ka6, Rps6kb1, Rps6kb2, Rps6kc1, Rps7, Rps8, Rps9, Rpsa, Rptor, Rpusd1, Rpusd2, Rpusd4, Rrad, Rraga, Rragb, Rragc, Rragd, Rras, Rras2, Rreb1, Rrm1, Rrm2, Rrm2b, Rrn3,
Rrp1, Rrp12, Rrp15, Rrp1b, Rrp36, Rrp7a, Rrp8, Rrp9, Rrs1, Rsad1, Rsad2, Rsbn1, Rsbn1l, Rsf1, Rsl1, Rsl1d1, Rsl24d1, Rsph1, Rsph3a, Rsph3b, Rsph4a, Rsph6a, Rsph9, Rspo1, Rspo2,
Rspry1, Rsrc1, Rsrc2, Rsrp1, Rsu1, Rtca, Rtcb, Rtel1, Rtf1, Rtf2, Rtkn, Rtkn2, Rtl5, Rtn2, Rtn3, Rtn4, Rtn4ip1, Rtn4r, Rtn4rl1, Rtraf, Rubcn, Rubcnl, Rufy2, Rufy3, Rufy4,
Rundc1, Rundc3a, Runx1t1, Runx2, Runx3, Rusc1, Rusc2, Rusf1, Ruvbl1, Ruvbl2, Rwdd1, Rwdd2a, Rwdd2b, Rwdd3, Rwdd4a, Rxra, Rxrb, Rxylt1, Rybp, S100a1, S100a11, S100a16, S100pbp, Saal1, Sac3d1,
Sack1b, Sack1d, Sack1g, Sack1h, Sacm1l, Sacs, Sae1, Safb, Safb2, Sall3, Sall4, Samd1, Samd10, Samd13, Samd14, Samd15, Samd4, Samd5, Samd8, Samd9l, Samhd1, Samm50, Samsn1, Samtor, Sanbr,
Sap30, Sap30bp, Sap30l, Sapcd1, Sapcd2, Sar1b, Saraf, Sarm1, Sarnp, Sars1, Sars2, Sart1, Sart3, Sash1, Sash3, Sass6, Satb1, Satb2, Sav1, Saxo2, Saxo6, Saysd1, Sbds, Sbf1, Sbf2,
Sbk1, Sbk2, Sbno1, Sbno2, Sc5d, Scaf1, Scaf11, Scaf4, Scaf8, Scai, Scamp2, Scamp3, Scamp4, Scamp5, Scand1, Scap, Scara5, Scarb1, Scarb2, Sccpdh, Scd1, Scd2, Scd4, Scfd1, Scfd2,
Scg2, Scg3, Scg5, Scgb1c1, Scgn, Schip1, Sclt1, Scly, Scn2b, Scn3a, Scn3b, Scn8a, Scn9a, Scnm1, Scnn1a, Scnn1g, Sco1, Sco2, Scp2, Scpep1, Scrib, Scrn1, Scrn2, Scrn3, Scrt1,
Sct, Scube1, Scube2, Scube3, Scx, Scyl1, Scyl2, Scyl3, Sdad1, Sdc1, Sdc2, Sdc3, Sdc4, Sdccag8, Sde2, Sdf2, Sdf2l1, Sdf4, Sdha, Sdhaf2, Sdhaf3, Sdhaf4, Sdhc, Sdhd, Sdk1,
Sdk2, Sdr42e1, Sec11a, Sec11c, Sec13, Sec14l1, Sec14l2, Sec14l4, Sec14l5, Sec16a, Sec16b, Sec22a, Sec22b, Sec22c, Sec23a, Sec23b, Sec23ip, Sec24a, Sec24b, Sec24c, Sec24d, Sec31a, Sec31b, Sec61a1, Sec61a2,
Sec61b, Sec61g, Sec62, Sec63, Secisbp2, Secisbp2l, Seh1l, Sel1l, Selenof, Selenoh, Selenoi, Selenok, Selenom, Selenon, Selenoo, Selenos, Selenow, Selplg, Sem1, Sema3b, Sema3c, Sema3e, Sema3f, Sema4a, Sema4b,
Sema4c, Sema4d, Sema4f, Sema5b, Sema6a, Sema6b, Sema6c, Sema6d, Senp1, Senp2, Senp3, Senp5, Senp6, Senp7, Senp8, Sephs1, Sephs2, Sepsecs, Septin1, Septin10, Septin11, Septin2, Septin4, Septin6, Septin7,
Septin8, Septin9, Serac1, Serbp1, Serf1, Serf2, Sergef, Serhl, Serinc1, Serinc2, Serinc4, Serinc5, Serp1, Serp2, Serpinb1a, Serpinb6a, Serpine2, Serpinh1, Serpini1, Sertad1, Sertad2, Sertad3, Sertad4, Sertm1, Sesn1,
Sesn2, Sesn3, Sestd1, Set, Setbp1, Setd1a, Setd1b, Setd2, Setd3, Setd5, Setd6, Setd7, Setdb2, Setx, Sez6, Sez6l2, Sf1, Sf3a1, Sf3a2, Sf3a3, Sf3b1, Sf3b2, Sf3b3, Sf3b4, Sf3b6,
Sfi1, Sfmbt2, Sfpq, Sfr1, Sfrp4, Sfswap, Sft2d1, Sft2d2, Sfxn1, Sfxn2, Sfxn3, Sfxn4, Sfxn5, Sgf29, Sgip1, Sgk1, Sgk3, Sgms1, Sgms2, Sgo1, Sgpl1, Sgsh, Sgsm1, Sgsm2, Sgsm3,
Sgta, Sgtb, Sh2b1, Sh2b3, Sh2d2a, Sh2d3c, Sh2d5, Sh3bgrl, Sh3bgrl2, Sh3bgrl3, Sh3bp1, Sh3bp2, Sh3bp4, Sh3bp5, Sh3bp5l, Sh3d19, Sh3gl1, Sh3gl2, Sh3gl3, Sh3glb1, Sh3glb2, Sh3kbp1, Sh3pxd2a, Sh3pxd2b, Sh3rf1,
Sh3rf3, Sh3tc1, Sh3yl1, Shank1, Shank3, Sharpin, Shb, Shc1, Shcbp1, Shcbp1l, She, Shf, Shfl, Shisa4, Shisa5, Shisa7, Shisal2a, Shkbp1, Shld1, Shld2, Shmt1, Shoc2, Shox2, Shpk, Shprh

Transcription factor: Sin3a (SIN3 transcription regulator family member A)
